Gene set: Familial Benign Hypercalcemia
Species: Homo sapiens
Database: Harmonizome dataset DisGeNET Gene-Disease Associations
Link: https://www.disgenet.org/browser/0/1/0/C1809471
Set type: disease
Association: gene-disease associations curated from genetic association studies
Measurement: genetic association by data aggregation from genome-wide association and other genetic association studies

Genes (23):
CXCR6 SSTR4 BCL2 MEN1 GNA11 PTH ATP2B3 CDC73 RNASE1 LPAR2 CASR CALCA ATP2B2 ADRA2B CDKN1B AP2S1 BRS3 CD59 GPR42 ACKR3 ADRA1A EDNRA ATP2B1
